# increased Leydig cell number

Organism: Mus musculus
Source: Mouse Genome Informatics, Mammalian Phenotype annotations of single-gene genotypes

increased number of the interstitial cells found adjacent to the seminiferous tubules in the testicle that produce testosterone in the presence of luteinizing hormone

Genes whose perturbation gives this phenotype (45):
- Amh (anti-Mullerian hormone): Amh<tm1Bhr>/Amh<tm1Bhr> PMID:7954809
- Amhr2 (anti-Mullerian hormone type 2 receptor): Amhr2<tm1Bhr>/Amhr2<tm1Bhr> PMID:8895659
- Ar (androgen receptor): Ar<Tfm>/Y PMID:18401008
- Aspm (abnormal spindle microtubule assembly): Aspm<tm1.2Kxi>/Aspm<tm1.2Kxi> PMID:24220505
- Bcl2l2 (BCL2-like 2): Bcl2l2<Gt(ROSA)41Sor>/Bcl2l2<Gt(ROSA)41Sor> PMID:11420255
- Bmp8b (bone morphogenetic protein 8b): Bmp8b<tm1Blh>/Bmp8b<tm1Blh> PMID:8682296
- Cdk4 (cyclin dependent kinase 4): Cdk4<tm1.1Bbd>/Cdk4<tm1.1Bbd> PMID:10319860
- Cdkn2c (cyclin dependent kinase inhibitor 2C): Cdkn2c<tm1Bbd>/Cdkn2c<tm1Bbd> PMID:11287627
- Clcn2 (chloride channel, voltage-sensitive 2): Clcn2<tm1Tjj>/Clcn2<tm1Tjj> PMID:11250895; Clcn2<tm1Mlv>/Clcn2<tm1Mlv> PMID:11976342
- Cnot7 (CCR4-NOT transcription complex, subunit 7): Cnot7<tm1Jpr>/Cnot7<tm1Jpr> PMID:15199137
- Cyp19a1 (cytochrome P450, family 19, subfamily a, polypeptide 1): Cyp19a1<tm1Esi>/Cyp19a1<tm1Esi> PMID:10393934
- Dhh (desert hedgehog): Dhh<tm1Amc>/Dhh<tm1Amc> PMID:11090455
- E2f1 (E2F transcription factor 1): E2f1<tm1Njd>/E2f1<tm1Njd> PMID:8653789
- E2f6 (E2F transcription factor 6): E2f6<tm1Sgau>/E2f6<tm1Sgau> PMID:12101104
- Egr4 (early growth response 4): Egr4<tm1Jmi>/Egr4<tm1Jmi> PMID:10529423
- Fanca (Fanconi anemia, complementation group A): Fanca<tm1Faw>/Fanca<tm1Faw> PMID:10915769
- Fancg (Fanconi anemia, complementation group G): Fancg<tm1Faw>/Fancg<tm1Faw> PMID:11823446
- Fancm (Fanconi anemia, complementation group M): Fancm<tm1.1Htr>/Fancm<tm1.1Htr> PMID:19561169
- H3f4 (H3.4 histone, cluster member): H3f4<em1Aha>/H3f4<em1Aha> PMID:39624989
- Ing2 (inhibitor of growth family, member 2): Ing2<tm1.1Ccha>/Ing2<tm1.1Ccha> PMID:21124965
- Kif18a (kinesin family member 18A): Kif18a<tm1Zgwg>/Kif18a<tm1Zgwg> PMID:20981276
- Kit (Kit proto-oncogene receptor tyrosine kinase): Kit<Wads>/Kit<Wads> PMID:15731517; Kit<tm1Bpr>/Kit<tm1Bpr> PMID:16061643; Kit<tm1.1Bsm>/Kit<tm1.1Bsm> PMID:10716931
- Kitl (kit ligand): Kitl<Sl-17H>/Kitl<Sl-17H> PMID:1383087
- Lhcgr (luteinizing hormone/choriogonadotropin receptor): Lhcgr<tm1.1Pnara>/Lhcgr<+> PMID:23861372
- Mad2l2 (MAD2 mitotic arrest deficient-like 2): Mad2l2<tm1.1Mpz>/Mad2l2<tm1.1Mpz> PMID:24009519
- Map7 (microtubule-associated protein 7): Map7<Gt(ROSABetageo)1Sor>/Map7<Gt(ROSABetageo)1Sor> PMID:10837026; Map7<mshi>/Map7<mshi> PMID:8875885
- Men1 (multiple endocrine neoplasia 1): Men1<tm1.1Gfk>/Men1<+> PMID:17044021; Men1<tm1Rvt>/Men1<+> PMID:19620250
- Mettl13 (methyltransferase 13, eEF1A lysine and N-terminal methyltransferase): Mettl13<tm1Kmgen>/Mettl13<+> PMID:30178547
- Nr0b1 (nuclear receptor subfamily 0, group B, member 1): Nr0b1<tm1.1Lja>/Y PMID:11564714
- Nr5a1 (nuclear receptor subfamily 5, group A, member 1): Nr5a1<tm1.1Hain>/Nr5a1<tm1.1Hain> PMID:21820362
- Patz1 (POZ (BTB) and AT hook containing zinc finger 1): Patz1<tm1Pchi>/Patz1<tm1Pchi> PMID:18241078
- Prl3c1 (prolactin family 3, subfamily c, member 1): Prl3c1<tm1(KOMP)Vlcg>/Prl3c1<tm1(KOMP)Vlcg> PMID:28576872
- Ptdss2 (phosphatidylserine synthase 2): Ptdss2<Gt(KST314)Byg>/Ptdss2<Gt(KST314)Byg> PMID:12361952
- Rfx2 (regulatory factor X, 2 (influences HLA class II expression)): Rfx2<Gt(IST10638H11)Tigm>/Rfx2<Gt(IST10638H11)Tigm> PMID:26248850
- Safb (scaffold attachment factor B): Safb<tm1So>/Safb<tm1So> PMID:15798188
- Six5 (sine oculis-related homeobox 5): Six5<tm1Rdd>/Six5<tm1Rdd> PMID:15163633
- Star (steroidogenic acute regulatory protein): Star<tm1Klp>/Star<tm1Klp> PMID:10976923
- Sult1e1 (sulfotransferase family 1E, member 1): Sult1e1<tm1Song>/Sult1e1<tm1Song> PMID:11713234
- Taf4b (TATA-box binding protein associated factor 4b): Taf4b<tm1Rtj>/Taf4b<tm1Rtj> PMID:15774719
- Trim37 (tripartite motif-containing 37): Trim37<Gt(RRO307)Byg>/Trim37<Gt(RRO307)Byg> PMID:27044324
- Tsc22d3 (TSC22 domain family, member 3): Tsc22d3<tm1.2Hum>/Y PMID:22556341
- Upk1a (uroplakin 1A): Upk1a<em2Mgef>/Upk1a<em2Mgef> PMID:36042152
- Wwox (WW domain-containing oxidoreductase): Wwox<Gt(XG218)Byg>/Wwox<Gt(XG218)Byg> PMID:17823927
- Xpa (xeroderma pigmentosum, complementation group A): Xpa<tm1Tnka>/Xpa<tm1Tnka> PMID:18790090
- Zbtb16 (zinc finger and BTB domain containing 16): Zbtb16<tm1Ppp>/Zbtb16<tm1Ppp> PMID:15156143

Identifier: MP:0001152
Parent terms: is a abnormal Leydig cell morphology
